Organism: Caenorhabditis elegans
Source: WormBase phenotype annotations

Genes whose perturbation gives this phenotype (18):
- cap-2 (F-actin-capping protein subunit beta): (allele) WBPaper00001883
- cyn-4 (Peptidyl-prolyl cis-trans isomerase 4): (allele) WBPaper00001883
- F45E12.5 (60S ribosomal protein L23;Large ribosomal subunit protein uL14m): (RNAi) WBPaper00036429
- fbf-1 (Fem-3 mRNA-binding factor 1): (RNAi) WBPaper00036429; (RNAi) WBPaper00002949
- fbf-2 (Fem-3 mRNA-binding factor 2): (RNAi) WBPaper00036429; (RNAi) WBPaper00002949
- gld-1 (Female germline-specific tumor suppressor gld-1): (allele) WBPaper00002113
- mog-1 (putative pre-mRNA-splicing factor ATP-dependent RNA helicase mog-1): (allele) WBPaper00001883
- mog-2 (putative U2 small nuclear ribonucleoprotein A'): (allele) WBPaper00001883
- mog-3 (Pre-mRNA-splicing factor CWC25 homolog): (allele) WBPaper00001883
- mog-4 (putative pre-mRNA-splicing factor ATP-dependent RNA helicase mog-4): (allele) WBPaper00001883
- mog-5 (putative pre-mRNA-splicing factor ATP-dependent RNA helicase mog-5): (allele) WBPaper00001883
- nath-10 (RNA cytidine acetyltransferase): (allele) WBPaper00040608
- oef-1 (C2H2-type domain-containing protein): (allele) WBPaper00053382
- pam-1 (Puromycin-sensitive aminopeptidase): (allele) WBPaper00053382
- R13A5.7 (FBA_2 domain-containing protein): (RNAi) WBPaper00036429
- rsp-5 (putative splicing factor, arginine/serine-rich 5): (RNAi) WBPaper00004261
- rsp-6 (putative splicing factor, arginine/serine-rich 6): (RNAi) WBPaper00004261
- Y75B12B.11 (DUF7808 domain-containing protein): (RNAi) WBPaper00036429

Phenotype: sperm excess
Animals produce an increased sperm population compared to control.
Identifier: WBPhenotype:0000385
Parent terms: is a spermatogenesis variant; is a cell phenotype
